Disease: Pre-Eclampsia
Species: Homo sapiens
Database: Comparative Toxicogenomics Database
Identifier: MESH:D011225

Marker or mechanism genes (20):
- ACE (angiotensin I converting enzyme): PMID 17114810
- AGT (angiotensinogen): PMID 8513325
- ALKBH5 (alkB homolog 5, RNA demethylase): PMID 34995009
- ARHGAP45 (Rho GTPase activating protein 45): PMID 26095815
- BNIP3P1 (BCL2 interacting protein 3 pseudogene 1): PMID 35187800
- CEBPA (CCAAT enhancer binding protein alpha): PMID 34398343
- CMKLR1 (chemerin chemokine-like receptor 1): PMID 34398343
- CORIN (corin, serine peptidase): OMIM 614595
- CP (ceruloplasmin): PMID 18679377
- DDAH2 (DDAH family member 2, ADMA-independent): PMID 22285683
- EDN1 (endothelin 1): PMID 25230003
- EIF3D (eukaryotic translation initiation factor 3 subunit D): PMID 34520790
- EPHX1 (epoxide hydrolase 1): PMID 11283205, 12173035
- FLT1 (fms related receptor tyrosine kinase 1): PMID 18679377, 28628106, 39732411
- HMOX1 (heme oxygenase 1): PMID 22197494
- INHBA (inhibin subunit beta A): PMID 17332518
- PPARG (peroxisome proliferator activated receptor gamma): PMID 34995009
- RARRES2 (retinoic acid receptor responder 2): PMID 34398343
- SCNN1A (sodium channel epithelial 1 subunit alpha): PMID 16555725
- SERPINE1 (serpin family E member 1): PMID 18679377

Therapeutic target genes (1):
- ANXA5 (annexin A5): PMID 19837457
